HEPH (Homo sapiens): relations recorded in MSigDB transcription factor motif sets

HEPH has its expression controlled by FOXD1; GATA1; HNF4A; JUN; MEIS1; POU2F1; POU3F1; STAT1; STAT2; STAT5A; ZEB1.